Organism: Homo sapiens
Source: miEAA, GO Annotations indirect mature

microRNAs (57):
hsa-miR-100-3p, hsa-miR-122b-3p, hsa-miR-124-3p, hsa-miR-1252-5p, hsa-miR-125a-3p, hsa-miR-133a-3p, hsa-miR-133b, hsa-miR-1468-3p, hsa-miR-19a-3p, hsa-miR-19b-3p, hsa-miR-21-3p, hsa-miR-2115-5p, hsa-miR-29a-3p, hsa-miR-29b-3p, hsa-miR-29c-3p, hsa-miR-3180-5p, hsa-miR-3202, hsa-miR-361-5p, hsa-miR-3646, hsa-miR-3650, hsa-miR-365a-3p, hsa-miR-365b-3p, hsa-miR-3662, hsa-miR-374a-3p, hsa-miR-3919,
hsa-miR-3942-3p, hsa-miR-4302, hsa-miR-4533, hsa-miR-4639-5p, hsa-miR-4641, hsa-miR-4738-5p, hsa-miR-4753-3p, hsa-miR-4756-3p, hsa-miR-4803, hsa-miR-520a-5p, hsa-miR-525-5p, hsa-miR-548aj-5p, hsa-miR-548aw, hsa-miR-548c-3p, hsa-miR-548f-5p, hsa-miR-548g-5p, hsa-miR-548x-5p, hsa-miR-552-3p, hsa-miR-5571-5p, hsa-miR-5682, hsa-miR-5692a, hsa-miR-570-3p, hsa-miR-576-3p, hsa-miR-6079, hsa-miR-648,
hsa-miR-6507-5p, hsa-miR-6512-3p, hsa-miR-6720-5p, hsa-miR-6809-3p, hsa-miR-6871-3p, hsa-miR-7151-3p, hsa-miR-873-5p

microRNA set: regulation of gastric acid secretion (GO:0060453)
